HA-1004 hydrochloride
Homo sapiens, Probes & Drugs

Targets (9):
- BLM (BLM RecQ like helicase): biochemical pActivity 4.05
- CHRM1 (cholinergic receptor muscarinic 1): biochemical pActivity 4.95
- CYP2D6 (cytochrome P450 family 2 subfamily D member 6 (gene/pseudogene)): biochemical pActivity 4.6
- CYP3A4 (cytochrome P450 family 3 subfamily A member 4): biochemical pActivity 5.0
- HIF1A (hypoxia inducible factor 1 subunit alpha): biochemical pActivity 4.6
- LMNA (lamin A/C): biochemical pActivity 5.22
- NFKB1 (nuclear factor kappa B subunit 1): biochemical pActivity 5.0
- THPO (thrombopoietin): biochemical pActivity 5.4
- TSHR (thyroid stimulating hormone receptor): biochemical pActivity 6.1
